# neuronal action potential propagation

Organism: Homo sapiens
Source: Harmonizome dataset GO Biological Process Annotations 2015
Set type: biological process

A neurological process that causes the sequential depolarization of a neuron's cell membrane along an axon. (Gene Ontology, GO_0019227)

Genes (8):
SCN1A, CLCN1, SCN1B, FKBP1B, CACNB4, NRCAM, CNTNAP1, CLDN19

Link: http://amigo.geneontology.org/amigo/term/GO:0019227
